# Macrophage, Myocardium

Organism: Homo sapiens
Source: CellMarker 2.0
Tissue: Myocardium
Condition: normal

Marker genes (2):
- LYVE1 (lymphatic vessel endothelial hyaluronan receptor 1): review (PMID 31572369)
- TIMD4 (T cell immunoglobulin and mucin domain containing 4): review (PMID 31572369)

Cell Ontology: CL:0000235
Papers: Using High-Dimensional Approaches to Probe Monocytes and Macrophages in Cardiovascular Disease. Frontiers in immunology 2019 (PMID 31572369)
